# INSM1 (INSM transcriptional repressor 1)

Organism: Homo sapiens
Source: ChEA3 tissue library, endocrine glands
Content: genes co-expressed with the factor in samples of this tissue

Co-expressed genes (300):
SLC6A2 DBH ADGRA1 FAM163B SFRP5 SORCS3 NSG2 CHGB FEV SEZ6L PHOX2A TH CRP KCNQ2 PPFIA2 ST8SIA3 CACNA1E LSP1 CALY NGB CRYBA2 CHRNA3 SLC18A1 GHRHR PNMT
MRAP2 VWA5B2 CELF3 CES5A HAND1 UNC5A TMEM179 SLC38A11 CHD5 CYP11B2 CACNG3 NEUROD4 CALR4P INSRR PTH1R EPHA8 INS SHISA7 MTND1P14 CSDC2 REG1B KLK3 IL27 REG1A ALLC
COL22A1 KCNK9 APCS PHOX2B LRRTM3 PPP1R17 FNDC9 HOXC10 GHRH CNTN1 HAND2 PENK MS4A6E LRRC4B RP11-665C14.1 MICALL2 HOXB6 PLXNB3 HSD3BP2 DEFA5 KRT20 MLXIPL PHYHIP ALPL C1QTNF8
MTND6P5 CPLX2 GML WHRN SLC47A1 HSD3B2 ASIC4 MUC6 NEFM KRT9 RIT2 TNS2 TCIRG1 TBC1D3G GNAO1 RP5-967N21.2 CRNN NKAIN1 VAT1L HSD3BP1 SEC14L1 DMPK ACAP3 PKD1 BCAN
SST ST3GAL4 SDC3 SCGB1D2 TSPYL2 HSPB6 CDHR1 AC000041.10 GNG3 MS4A8 ALKAL2 GPR17 HSF4 STARD10 FGF17 SREBF1 KIF1A CYP11B1 BEGAIN RP1-20N18.4 SEMA3B KAT2A ADAMTSL2 ADCYAP1R1 DGKK
ABCC3 RNF112 KCNK3 NR5A1 KCNN2 RIPOR3 KLF14 CEACAM7 ABCB1 GKN1 SCG2 MYO7A FCN2 KNCN EVX1 FADS2 PTGDS HAO2 CTIF RP11-295K3.1 AKR1B1 NCKAP5L USP35 FABP6 C1RL
MUC13 PIRT CCDC177 ARSF PLCH2 NFASC PON1 NYAP1 ABCC8 AADAC RUNDC3B ADAMTS10 ALAD SYT6 ATP4A EMILIN1 FAM43B MTCO1P39 CACNA1B SLC10A4 HSD3B1 TBX20 C1orf226 RP11-989E6.11 HSPB7
PPP1R1B KCNJ5 QPCT SLC46A1 MYL7 NPBWR2 RP11-411G2.1 MOXD1 ANO8 IL17RC ATP2B3 TAFA3 SLC51B SLC1A4 VSTM2A GOLM1 MAPK8IP3 RAB3C SLC23A2 RP11-168A11.4 DDC GHSR FAM9A RGN TMEM63C
SYNPO C1QTNF1 FBLN5 C2CD2 C11orf86 TMEM259 MIB2 SEPTIN4 LAMC3 ZNF275 BAIAP3 RP11-485B17.10 TAOK2 ACADVL STMN4 ANKRD24 KIF26A COL27A1 KIAA0930 KNDC1 CYP19A1 TMOD1 PLEKHG5 KCNQ1 AS3MT
CREBL2 CYP21A2 RP11-583F2.6 GRID2 FAM193B NDRG4 PAK5 KRT223P MYT1 TAF1C ADGRB1 CLASRP ELOVL5 PDE2A CCDC188 TBKBP1 FSTL3 HOXC5 DNER HOXC8 PLCB3 FBXL7 TFAP2B RPSAP22 ENGASE
FGR AC009336.19 COLEC11 HOXA10 GALNT8 EPHX1 BRSK2 MED25 RTEL1 CLVS2 CAMK1 NECAB3 COL6A4P1 TRIM54 MATCAP1 SYN1 TEX26 VTN C14orf132 INO80E NPIPA1 NXPH1 NPTX2 SH3RF3 ALDH3A2
MXD4 SYT4 SPEG SKAP1 KCNJ9 PARP10 DEFA6 PEBP1 STEAP4 RIMS2 RP11-1113L8.2 CYB5B IFFO1 DDR2 ENTPD6 EPB41L1 SLC37A2 SLC16A9 PDE8A TSHZ2 SRRM3 MTMR11 TMEM114 CACNA1H GRAMD1B
